SRRM2 (Homo sapiens): relations recorded in MSigDB transcription factor motif sets

SRRM2 has its expression controlled by AHR; MAZ; NRF1; YY1.